Organism: Homo sapiens
Source: Enrichr library HuBMAP ASCT plus B augmented w RNAseq Coexpression
Set type: marker genes of a cell type
Resource: https://hubmapconsortium.github.io/ccf-asct-reporter/

Genes (104):
ABI3, ACP5, ADA, AIF1, ALOX5AP, ARHGAP4, ARHGAP9, ARHGDIB, ARID5A, BCL2A1, BTK, CCL3, CCL4, CCL4L2, CCR7, CD200, CD300A, CD48, CD52, CD53, CD72, CD74, CD79A, CD79B, CD86,
CEACAM21, CLECL1, CORO1A, CYGB, DOCK2, FCER2, FERMT3, FGR, GMFG, GNGT2, GPSM3, GRAP, GYPC, HCLS1, HCST, HLA-DMA, HLA-DPA1, HLA-DPB1, HLA-DRA, HLA-DRB1, HLA-DRB3, HVCN1, ICAM3, IGHM, IKZF1,
IL2RG, IL4I1, IRF4, IRF8, KCNAB2, LAIR1, LAPTM5, LAT2, LCP2, LGALS9, LIMD2, LPXN, LSP1, LY86, MAP4K1, MFNG, MYO1G, NCF1B, NCF1C, NCF4, NKG7, NRROS, P2RY8, PARVG, PDE6G,
PIK3R5, PIK3R6, PLEK, PLEKHO2, PRDX1, PSMB10, PSMB8, PTPRCAP, RAC2, RASAL3, RGS1, RHOG, RNASE6, S1PR4, SASH3, SELPLG, SH2D3C, SIT1, SLAMF1, STAP1, TIPE2, TMC8, TNFRSF4, TRAC, TRBC2,
TRPV2, UMODL1, WAS, WDFY4

Gene set: Common Lymphoid Progenitor (Clp) (id:126)
